Curated Gene Ontology annotations of one organism
Evidence codes: ISS sequence or structural similarity

superoxide dismutase activity (molecular function, GO:0004784)
- sodB (Superoxide dismutase [Mn/Fe]): enables, ISS

Organism: Methylomonas sp. J
